Organism: Xenopus tropicalis
Source: Alliance of Genome Resources disease annotations
Evidence codes: IEA electronic annotation

Associated genes (1):
- gipc1 (GIPC PDZ domain containing family member 1): implicated via orthology, IEA based on GIPC1 (Hsa)

Disease: oculopharyngodistal myopathy 2
An oculopharyngodistal myopathy that is characterized by onset of distal muscle weakness, mainly of the lower limbs, and/or ophthalmoplegia in the second or third decades of life, and that has material basis in heterozygous trinucleotide repeat expansion (GGC(n)) in the 5-prime untranslated region (UTR) of the GIPC1 gene on chromosome 19p13.
Identifier: DOID:0081298
Synonyms: GIPC1-RELATED CONDITION; OPDM2
Parent terms: is a autosomal dominant disease; is a oculopharyngodistal myopathy
